# ZFP90 (ZFP90 zinc finger protein)

Organism: Homo sapiens
Source: ChEA3 tissue library, lymphatic
Content: genes co-expressed with the factor in samples of this tissue

Co-expressed genes (300):
AC009120.3, AC010547.9, CTD-2666L21.1, AC004381.8, STRIP1, RP11-505K9.4, RP11-402G3.3, BMS1P4, RP11-382B18.5, C16orf82, CXorf51B, GPR79P, CST13P, RP11-84A14.6, XX-FW81066F1.2, ALX3, TRGV1, MRPL35P3, AF011889.5, RNY4P13, HCG27, TUBA3C, CATSPERZ, ANKRD20A5P, TRPC5OS,
RP11-141C7.2, RP5-937E21.8, VPS11, ZNF518A, GS1-259H13.13, HSFY2, DEFB109D, H2BC1, HCG22, RPS21P4, AC007875.2, SMURF2P1, PDZK1P1, AC005779.2, TSSK1B, RP11-402G3.5, AC096579.13, PPP1R2, PFN1P3, INHCAP, RP13-33H18.1, RP11-50E11.2, CD99P1, PPP1R2P1, ANKRD18CP,
RP11-23J9.6, RP11-574E24.3, DCP1A, LRRC37BP1, RP11-111F5.5, PPP1R2B, TPTE, NUPR2, AC016582.2, CCDC196, CCDC150P1, RP11-795F19.5, RP11-407P15.1, GNRHR, RP11-453E17.3, GLUD1P2, SUGT1P1, ARMH4, RFX4, CCDC180, RP11-262H14.11, POLR1HASP, PFN1P4, ALG1L2, RP11-128B16.5,
RPL23AP87, SERGEF, ZBTB45P1, PARGP1, RP3-511B24.5, RP11-123K3.4, RP11-756A22.7, PSPC1P1, CTD-2547E10.6, RP11-343C2.7, SCAMP1, GFOD3P, ADAM7, RP11-295P9.13, RP11-763B22.3, RP11-690I21.3, ABHD16A, XXBAC-BPG32J3.20, CCDC192, CSPG4P10, OR5BK1P, RP11-495P10.10, E2F4, SMIM2, BMS1P7,
RPL23AP53, CSPG4P11, ATE1OSP, RP11-6L6.2, CSPG4P5, MRPS31P4, LINC00674, CTD-2313N18.7, RP3-465N24.5, INCA1, RBBP4P2, LRRC7, RNASE11, RP11-1223D19.1, CASP8AP2, RP11-23J9.7, RP11-55J15.2, LA16C-306E5.2, MATN1, NBPF1, OR7E47P, RP11-392E22.5, DEFB109B, RP11-303G3.6, AC093642.5,
PGBD4P3, RP1-172N19.1, ESRRAP2, R3HDM2, SRP54-AS1, RP1-302G2.5, PDPK2P, AC010980.2, SUGT1P3, PFN1P6, PKD1L3, ENPP7P1, BMS1, PAIP2, RP11-27I1.4, RPL23AP34, CSNK1G1, RP11-458D21.5, ERICH6, WASHC2EP, BMS1P3, FER1L5, GCSHP3, AC000095.12, RP11-343C2.9,
MIPEPP3, FAM238A, FIGNL2, RP11-108M9.5, RP11-104G3.2, KCNJ13, TRGV2, RP11-6B6.3, NBPF5P, CDIPTOSP, ZNF550, ADAM20P1, ZNF705EP, ULK4P2, RP11-369J21.13, FUT4, NR2E3, TRIM26BP, RP11-885B4.2, RP11-322N21.2, RP11-113D6.10, NOL12, LINC00680, POLDIP2, FAM236A,
PDPR, RP3-461F17.3, TMEM191A, PDXDC2P, TDH, RP1-283E3.4, RP11-43F13.1, SPNS1, MRPS31P5, RP11-249L12.1, CTB-161M19.2, GAPDHS, RP11-73B2.6, RP4-614O4.11, OR2C3, RP11-403I13.9, CCDC200, AC213203.1, PARG, TUBA3E, CEP164P1, WASHC2FP, SEC22B, CCDC179, RP11-403I13.4,
AC068279.3, RP11-69H7.2, ADRB3, SEPTIN14P19, PDPK1, BBOF1, NKAPP1, GS1-600G8.4, ST3GAL1P1, SLC71A3P, CAPN3, CFAP99, BMS1P2, EIF4ENIF1, HMGB3P20, SULT1A2, AC092651.1, C10orf143, NKX6-2, TPTE2P2, PFN1P8, PRM2, RP11-894J14.5, RIOX1, RP1-37E16.12,
SLC30A5, AC007272.3, WEE2, TBC1D14, RP11-206L10.8, MDP1, ZCCHC18, KIF27, SYNJ2BP-COX16, ZC3H10, VMA12, POM121L9P, CH17-478G19.2, RP11-15H20.8, RASA4DP, SDHAP1, RAB28P5, UBE2Q2P1, RPL23AP1, DNAAF4, PDXDC1, OR7E126P, TMEM191C, RP13-210D15.9, ZNF718,
ERVMER34-1, AGAP5, RFPL3S, AC092835.2, PCBP2, TEX21P, TSTD3P, RP11-475I24.9, THTPA, RP13-726E6.2, ZNF761, BRD3OS, RP11-697N18.3, RP11-611O2.3, TMC3, DET1, BEND3P3, NPPA, MICE, AC130709.1, TMEM265, C6orf47, RP11-113C12.4, ZNF154, MRPL46,
CH17-270A2.2, AC023908.1, GOLGA8M, JRK, RP11-236F9.2, CCDC197, RP11-504P24.3, IFT70B, ERVK3-1, RP11-74M13.5, CT83, ZDHHC4, PIGBOS1, ZBTB45, SUGT1, ZNF629, TAS2R1, INSL6, AC008132.13, SSUH2, ACYP2, RP11-106M3.2, RP11-574K11.31, FAM187A, TTC36
